Organism: Homo sapiens
Source: ChEA3 tissue library, lymphatic
Content: genes co-expressed with the factor in samples of this tissue

Co-expressed genes (300):
ADIRF, FILIP1, PODN, RIPPLY2, LMOD1, ANO1, PLAC9, AC013461.1, KLF4, SNCAIP, PDLIM3, GAS6, MSRB3, LHFPL6, PGM5, ACTC1, CXCL2, SCARA3, SOX7, NEXN, ENDOU, RAMP2, TGFB3, DOK5, MTURN,
FILIP1L, SLIT3, ATP1A2, MYLKP1, CFD, PLA2G4A, FMOD, KITLG, SORBS1, CCDC3, PDGFC, MFAP4, ENTREP1, GLT8D2, TUBAL3, IRAG1, SELP, GLRB, LEFTY2, PALMD, NRN1, OSR2, OMD, MYOC, CPE,
PRKAA2, CHSY1, TMOD1, PLCXD3, PLN, THBS4, SFRP1, RAPGEF4, SLC24A3, OGN, THBD, ECM2, EDIL3, TPM1, PRKG1, HSPB8, CYP4X1, HMGCLL1, GDF3, FHL1, PRELP, ACKR3, SEPTIN5, DCAF12L2, TCEAL4,
SYNM, SEMA6A, SGCE, GSTM5, NEURL1B, CFL2, RP11-481H12.1, CPXM2, DLC1, CASQ2, DSTN, APOLD1, CRTAC1, NXPH3, RAMP3, ID4, HRC, NPNT, CCN5, ALDH1A2, ADGRL3, MYOCD, GINM1, TMEM47, CRYAB,
CNN1, PLPP3, NTRK3, EGR1, DTNA, BCL2L2, MFAP5, MYLK, AC003682.17, MGP, RP11-903H12.5, TPM2, ANGPTL1, PLA1A, SOD3, SCARA5, SMOC2, ANGPTL5, TENT5B, SPEG, RP11-309L24.6, JPH2, DNAJC5G, RASL12, RXRG,
GSTM3, OSBPL1A, RPE65, OXGR1, DES, AQP1, OLFML3, LMX1A, ARHGEF15, DAB1, CRTAP, KCNS2, DLGAP2, DPT, TMEM35A, TPTE2P3, PDE1A, FERMT2, TNXB, SVIL, CAP2, VSTM4, TCEAL3, C1QTNF7, SMTN,
AOC3, IL33, TMEM252, CCL2, EMP1, MXRA7, HRCT1, ACTA2, FXYD1, XG, PHYHIP, RAI2, NDNF, GPC3, HERC2P9, PER3, TRIM54, CTSK, GAS1, PHLDB2, PCDHB4, TLN2, TRPC4, FAM180B, SCN3B,
EHBP1, RRAD, PALM, IGFBP6, ADCY4, C14orf180, IQCJ-SCHIP1, ANKRD29, ADAM33, CSRP1, SMIM10, SLMAP, TCEAL1, CDON, TRIB1, DNAJC18, FHL2, THBS3, NTN1, ACKR4, PNCK, SGK1, SOCS3, HPSE2, GADD45B,
KANK2, SH3BGR, ABCA10, LARP6, HBEGF, RCAN1, CCN3, SBSPON, KLF11, PKP1, PARM1, IER3, NPAS4, CYBRD1, DNAJB5, NMNAT2, CCL8, ACTG2, HOXC10, RERG, HERC2P2, MEOX2, LRIG3, NUDT4, ABCA9,
ADGRA2, RAB9B, NCS1, PDZRN3, CLSTN2, KLF9, RASSF10, PTGS2, HMCN2, MT1M, PMP22, HEY2, COLEC12, SBDS, PLAAT1, HSPB3, PTCHD3, SPRY2, PPP1R14A, FHL5, COPZ2, SPARCL1, NPTN, MAOB, AC092718.1,
GPR146, MXRA8, PI16, C1QTNF2, ANGPTL2, DOC2B, PI15, ITIH5, SCNN1B, RNF180, CYP4Z1, ADAMTS1, TCEAL7, NFIA, PDZRN4, PDGFD, TNNI3K, HR, SCN4B, DYNLT5, FOXP2, LRRC70, DBNDD2, PCDHB7, RBM24,
C11orf96, GSTA3, HOXC12, KIF13A, NBL1, TMEM61, PALLD, APOD, ATF3, C2CD4B, AC009336.19, HSPB7, SLC7A4, MMP28, SCUBE3, DEPP1, RND3, CLEC3B, C1QTNF1, HIGD1AP11, SERTAD1, IGSF10, GASK1A, CSGALNACT1, HSPB2-C11orf52

Transcription factor: FOXC1 (forkhead box C1)
